Organism: Homo sapiens
Source: Probes & Drugs

Targets (5):
- BCL2L2 (BCL2 like 2): biochemical pActivity 5.8
- BCL2 (BCL2 apoptosis regulator): biochemical pActivity 5.12
- BCL2A1 (BCL2 related protein A1): biochemical pActivity 5.47
- MCL1 (MCL1 apoptosis regulator, BCL2 family member): biochemical pActivity 6.75
- BCL2L1 (BCL2 like 1): biochemical pActivity 4.98

Compound: PD166214
